# osmotic avoidance defective WBPhenotype:0000249

Organism: Caenorhabditis elegans
Source: WormEnrichr library Phenotypes WormBase 2018
Set type: genes associated with a phenotype

Genes (38):
osm-11 che-1 che-11 che-10 che-2 dyf-3 osm-8 pkc-1 che-12 dyf-9 dyf-1 che-13 H01G02.4 nlg-1 osm-3 wdr-60 dyf-6 grk-2 mpk-1 osm-9 dyf-17 osm-6 osm-5 osm-7 daf-19
osm-12 che-3 mps-1 osm-10 dyf-4 osm-1 dyf-18 daf-6 daf-10 kvs-1 odr-3 glr-2 neg-1
